GO term: negative regulation of centrosome duplication
Species: Bos taurus
Database: Gene Ontology annotations
Description: Any process that decreases the frequency, rate or extent of centrosome duplication. Centrosome duplication is the replication of a centrosome, a structure comprised of a pair of centrioles and peri-centriolar material from which a microtubule spindle apparatus is organized.
Identifier: GO:0010826
Parent terms: is a regulation of centrosome duplication; is a negative regulation of centrosome cycle
Regulates: negatively regulates centrosome duplication
Child terms with annotated genes: negative regulation of centriole replication (4)
Aspect: biological process
Evidence codes: IEA electronic annotation; ISS sequence or structural similarity

Genes annotated directly (2):
- CCNF (cyclin F): involved in, ISS; IEA
- CENATAC (centrosomal AT-AC splicing factor): involved in, IEA

Further genes annotated to more specific terms (4):
KAT2A, KAT2B, RBM14, SAXO6
